monopolar spindle during meiosis II
Schizosaccharomyces pombe, PomBase single-locus phenotype annotations

A physical cellular phenotype in which the spindle forms with microtubules emanating from only one pole during the second meiotic nuclear division.

Identifier: FYPO:0007486
Synonyms: fan-shaped spindle during meiosis II; monopolar spindle during second meiotic nuclear division
Parent terms: is a abnormal meiotic spindle; is a abnormal spindle morphology

Genes whose perturbation gives this phenotype (1):
- bqt1 (bouquet formation protein Bqt1): bqt1delta (deletion, microscopy) PMID:27889481
